# GO0035418 protein localization to synapse

Organism: Mus musculus
Source: miEAA, miRWalk GO mature

microRNAs (11):
mmu-let-7b-5p, mmu-miR-136-5p, mmu-miR-19b-3p, mmu-miR-26a-5p, mmu-miR-301b-3p, mmu-miR-30e-5p, mmu-miR-324-3p, mmu-miR-340-5p, mmu-miR-758-3p, mmu-miR-7b-5p, mmu-miR-9-5p
